Organism: Homo sapiens
Source: Probes & Drugs

Targets (12):
- PRKCA (protein kinase C alpha): biochemical pActivity 4.68
- PRKCB (protein kinase C beta): biochemical pActivity 4.68
- PRKCD (protein kinase C delta): biochemical pActivity 4.68
- PRKCE (protein kinase C epsilon): biochemical pActivity 4.68
- PRKCG (protein kinase C gamma): biochemical pActivity 4.68
- PRKCH (protein kinase C eta): biochemical pActivity 4.68
- PRKCI (protein kinase C iota): biochemical pActivity 4.68
- PRKCQ (protein kinase C theta): biochemical pActivity 4.68
- PRKCZ (protein kinase C zeta): biochemical pActivity 4.68
- PRKD1 (protein kinase D1): biochemical pActivity 4.68
- PRKD3 (protein kinase D3): biochemical pActivity 4.68
- TOP1 (DNA topoisomerase I): biochemical pActivity 7.52

Compound: PD081478
